# protein kinase regulator activity

Organism: Macaca mulatta
Source: Gene Ontology annotations
Aspect: molecular function
Evidence codes: IBA biological aspect of ancestor; IEA electronic annotation

Modulates the activity of a protein kinase, an enzyme which phosphorylates a protein.

Genes annotated directly (6):
- ANKRD54 (ankyrin repeat domain 54): enables, IBA; IEA
- CSNK2B (casein kinase 2 beta): enables, IEA; IBA
- HSP90AB1 (heat shock protein 90 alpha family class B member 1): contributes to, IEA
- PRKAG1 (protein kinase AMP-activated non-catalytic subunit gamma 1): enables, IEA; IBA
- PRKAG2 (protein kinase AMP-activated non-catalytic subunit gamma 2): enables, IBA; IEA
- PRKAG3 (protein kinase AMP-activated non-catalytic subunit gamma 3): enables, IBA; IEA

Genes annotated directly: enables, IBA (5):
- ATG13 (autophagy related 13)
- GCN1 (GCN1 activator of EIF2AK4)
- KIDINS220 (kinase D interacting substrate 220)
- PRR5 (proline rich 5)
- PRR5L (proline rich 5 like)

Genes annotated directly: enables, IEA (4):
- TTN (titin)
- RGCC (regulator of cell cycle)
- RAC2 (Rac family small GTPase 2)
- APC (APC regulator of WNT signaling pathway)

Further genes annotated to more specific terms (221):
HEXIM2, DAZAP2, CCNB1, CCNI2, NPM1, CCNK, ERBB3, TGFB1, PKIB, CCNG1, LTK, SAV1, CAMK2N2, WNT11, GPRC5B, MAP2K1, PAK2, WNK1, PTPRB, SPRY3, MBIP, NCKAP1L, CIB1, RICTOR, PREX1,
CCNJL, ITPRIP, STRADA, CD40LG, CCNT1, PDE8A, PKIA, SPRY4, CCNL2, PREX2, PARP8, SPRY1, INSR, RPTOR, AREG, TCL1A, CEP43, CDKN2D, LOC114674380, SAP30BP, GPRC5A, ADIPOQ, AGRN, INCA1, MAPRE3,
PARVA, MAP3K13, TAB1, PKM, FAM20A, ALKAL1, AXIN1, GREM1, ALS2, NOLC1, CCNB2, AKT1S1, MACROH2A1, TOPBP1, IGF2, LOC114674388, CDK5R1, CCNA2, MAP3K12, CALM3, DGKQ, EGF, CCNY, RPLP1, NCK1,
CCNB3, MNAT1, VEGFA, CCDC88A, SPRED2, EPO, PARP16, RHEB, DUS2, PRKRIP1, CALM1, LOC700258, CCND2, TIGAR, DNAJC3, LOC709988, YWHAB, ANKLE2, RHEBL1, DEPTOR, PPEF2, ANGPT4, DUSP22, CIT, CCNE2,
MOB1A, LTF, CDK5R2, FERMT2, LOC114672614, CDKN2C, CCNA1, DDX3X, NBN, EREG, CAB39L, SPRY2, HSPA5, CDKN1C, F6ZX38, MOB2, DBF4, ABL1, SAMD15, BTC, CCND3, CCNL1, ALK, F7HJH1, CCNC,
DBF4B, PIK3CA, TRIB1, CCNI, CCL5, MOB3A, SPDYA, NRG1, RACK1, MAP3K20, STAP1, IBTK, MOB3B, CNOT12, GSKIP, PTPRC, INKA2, DELE1, SPRED1, PJA2, CCNO, CAMK2N1, CAB39, QARS1, PKIG,
ALKAL2, CDKN1A, CCNH, PRKAR1B, HBEGF, CCNQ, CDKN1B, KAT2B, CASP3, CCNJ, STK11, LOC715684, INKA1, CIMAP3, AJUBA, MAP2K2, GRM5, LOC704495, CCND1, F6SLK3, A0A1D5QE29, PRKAR2B, CCNT2, HSPB1, DAB2IP,
TOM1L1, ETAA1, CCNG2, MLST8, GPRC5D, PAK1IP1, CCNYL1, CKS1B, LOC713991, PRKAR2A, MOB3C, CCNE1, A0A5F8A6W3, A0A1D5Q913, RAB13, F7HNN5, PRKCD, TPX2, TRIB3, CALM2, HTR2A, LOC701413, RAD50, MT3, AFAP1L2,
HYAL2, TCL1B, CNPPD1, PRKAR1A, ANKRD42, SH3BP5, EGFR, CKS2, SMCR8, SLC27A1, LRP6, STRADB, HEXIM1, IQGAP1, HTRA2, CCNF, MTCP1, NEK9, ERCC6, GPRC5C, SOCS3

Identifier: GO:0019887
Parent terms: is a kinase regulator activity
Child terms with annotated genes: protein kinase inhibitor activity (74); cAMP-dependent protein kinase regulator activity (10); phosphorylase kinase regulator activity (1); calcium-dependent protein kinase regulator activity (3); cyclin-dependent protein kinase regulator activity (55); protein kinase activator activity (130)
